Organism: Mus musculus
Source: Gene Ontology annotations
Aspect: biological process
Evidence codes: IBA biological aspect of ancestor; IDA direct assay; IEA electronic annotation; IMP mutant phenotype; ISO sequence orthology

Genes annotated directly (3):
- Adprs (ADP-ribosylserine hydrolase): acts upstream of or within, IMP PMID:24191052 | involved in, IBA; IEA; ISO
- Glrx2 (glutaredoxin 2): involved in, IEA
- Parp1 (poly (ADP-ribose) polymerase family, member 1): acts upstream of or within, IDA PMID:24191052

Further genes annotated to more specific terms (16):
Apoa4, Atp7a, Ccs, Cygb, Fancc, Mb, Mpo, Mt3, Nos3, Nqo1, Park7, Prdx1, Prdx2, Sod1, Sod2, Sod3

GO term: cellular response to superoxide
Any process that results in a change in state or activity of a cell (in terms of movement, secretion, enzyme production, gene expression, etc.) as a result of a superoxide stimulus. Superoxide is the anion, oxygen-, formed by addition of one electron to dioxygen (O2) or any compound containing the superoxide anion.
Identifier: GO:0071451
Parent terms: is a response to superoxide; is a cellular response to oxygen radical
Child terms with annotated genes: removal of superoxide radicals (16)
